GO term: sodium ion transport
Species: Canis lupus familiaris
Database: Gene Ontology annotations
Description: The directed movement of sodium ions (Na+) into, out of or within a cell, or between cells, by means of some agent such as a transporter or pore.
Identifier: GO:0006814
Synonyms: sodium transport
Parent terms: is a metal ion transport
Child terms with annotated genes: renal sodium ion transport (9); sodium ion transmembrane transport (132)
Aspect: biological process
Evidence codes: IBA biological aspect of ancestor; IEA electronic annotation; ISS sequence or structural similarity

Genes annotated directly (1):
- CNGA1 (cyclic nucleotide gated channel subunit alpha 1): involved in, ISS

Genes annotated directly: involved in, IEA (48):
- ASIC1 (acid sensing ion channel subunit 1)
- ASIC2 (acid sensing ion channel subunit 2)
- ASIC3 (acid sensing ion channel subunit 3)
- ASIC4 (acid sensing ion channel subunit family member 4)
- ASIC5 (acid sensing ion channel subunit family member 5)
- ATP1B1 (ATPase Na+/K+ transporting subunit beta 1)
- ATP1B2 (ATPase Na+/K+ transporting subunit beta 2)
- ATP1B3 (ATPase Na+/K+ transporting subunit beta 3)
- ATP1B4 (ATPase Na+/K+ transporting family member beta 4)
- ATP4B (ATPase H+/K+ transporting subunit beta)
- KCNE3 (potassium voltage-gated channel subfamily E regulatory subunit 3)
- KCNQ1 (potassium voltage-gated channel subfamily Q member 1)
- LOC607647 (sodium/glucose cotransporter 1-like)
- PKD2 (polycystin 2, transient receptor potential cation channel)
- SCN10A (sodium voltage-gated channel alpha subunit 10)
- SCN11A (sodium voltage-gated channel alpha subunit 11)
- SCN1A (sodium voltage-gated channel alpha subunit 1)
- SCN1B (sodium voltage-gated channel beta subunit 1)
- SCN2A (sodium voltage-gated channel alpha subunit 2)
- SCN3A (sodium voltage-gated channel alpha subunit 3)
- SCN3B (sodium voltage-gated channel beta subunit 3)
- SCN4A (sodium voltage-gated channel alpha subunit 4)
- SCN5A (sodium voltage-gated channel alpha subunit 5)
- SCN7A (sodium voltage-gated channel alpha subunit 7)
- SCN8A (sodium voltage-gated channel alpha subunit 8)
- SCN9A (sodium voltage-gated channel alpha subunit 9)
- SCNN1A (sodium channel epithelial 1 subunit alpha)
- SCNN1B (sodium channel epithelial 1 subunit beta)
- SCNN1D (sodium channel epithelial 1 subunit delta)
- SCNN1G (sodium channel epithelial 1 subunit gamma)
- SLC10A7 (solute carrier family 10 member 7)
- SLC12A3 (solute carrier family 12 member 3)
- SLC34A3 (solute carrier family 34 member 3)
- SLC4A11 (solute carrier family 4 member 11)
- SLC4A4 (solute carrier family 4 member 4)
- SLC5A1 (solute carrier family 5 member 1)
- SLC5A2 (solute carrier family 5 member 2)
- SLC5A4 (solute carrier family 5 member 4)
- SLC9A1 (solute carrier family 9 member A1)
- SLC9A2 (solute carrier family 9 member A2)
- SLC9A3 (solute carrier family 9 member A3)
- SLC9A4 (solute carrier family 9 member A4)
- SLC9A5 (solute carrier family 9 member A5)
- SLC9A6 (solute carrier family 9 member A6)
- SLC9A7 (solute carrier family 9 member A7)
- SLC9A8 (solute carrier family 9 member A8)
- SLC9A9 (solute carrier family 9 member A9)
- SLC9B2 (solute carrier family 9 member B2)

Genes annotated directly: involved in, IBA; IEA (7):
CATSPER3, CATSPER4, SLC13A1, SLC5A12, SLC5A5, SLC5A6, SLC5A8

Further genes annotated to more specific terms (90):
- ATP12A (ATPase H+/K+ transporting non-gastric alpha2 subunit)
- ATP1A1 (ATPase Na+/K+ transporting subunit alpha 1)
- ATP1A2 (ATPase Na+/K+ transporting subunit alpha 2)
- ATP1A3 (ATPase Na+/K+ transporting subunit alpha 3)
- ATP4A (ATPase H+/K+ transporting subunit alpha)
- CACNA1B (calcium voltage-gated channel subunit alpha1 B)
- CACNA1I (calcium voltage-gated channel subunit alpha1 I)
- CNNM4 (cyclin and CBS domain divalent metal cation transport mediator 4)
- EDN1 (endothelin 1)
- EDNRA (endothelin receptor type A)
- EDNRB (endothelin receptor type B)
- GRIN1 (glutamate ionotropic receptor NMDA type subunit 1)
- GRIN2A (glutamate ionotropic receptor NMDA type subunit 2A)
- HCN1 (hyperpolarization activated cyclic nucleotide gated potassium channel 1)
- HCN2 (hyperpolarization activated cyclic nucleotide gated potassium and sodium channel 2)
- HCN3 (hyperpolarization activated cyclic nucleotide gated potassium channel 3)
- HCN4 (hyperpolarization activated cyclic nucleotide gated potassium channel 4)
- KCNK3 (potassium two pore domain channel subfamily K member 3)
- KCNK9 (potassium two pore domain channel subfamily K member 9)
- KLHL3 (kelch like family member 3)
- LOC100856702 (orphan sodium- and chloride-dependent neurotransmitter transporter NTT5-like)
- LOC476416 (orphan sodium- and chloride-dependent neurotransmitter transporter NTT5-like)
- MCOLN1 (mucolipin TRP cation channel 1)
- MCOLN3 (mucolipin TRP cation channel 3)
- NALCN (sodium leak channel, non-selective)
- NALF1 (NALCN channel auxiliary factor 1)
- OSR1 (odd-skipped related transcription factor 1)
- OXSR1 (oxidative stress responsive kinase 1)
- PKD2L1 (polycystin 2 like 1, transient receptor potential cation channel)
- SLC12A1 (solute carrier family 12 member 1)
- SLC12A2 (solute carrier family 12 member 2)
- SLC13A2 (solute carrier family 13 member 2)
- SLC13A3 (solute carrier family 13 member 3)
- SLC13A4 (solute carrier family 13 member 4)
- SLC13A5 (solute carrier family 13 member 5)
- SLC20A1 (solute carrier family 20 member 1)
- SLC24A1 (solute carrier family 24 member 1)
- SLC24A2 (solute carrier family 24 member 2)
- SLC24A3 (solute carrier family 24 member 3)
- SLC24A4 (solute carrier family 24 member 4)
- SLC24A5 (solute carrier family 24 member 5)
- SLC28A3 (solute carrier family 28 member 3)
- SLC34A1 (solute carrier family 34 member 1)
- SLC34A2 (solute carrier family 34 member 2)
- SLC38A2 (solute carrier family 38 member 2)
- SLC38A4 (solute carrier family 38 member 4)
- SLC41A1 (solute carrier family 41 member 1)
- SLC4A10 (solute carrier family 4 member 10)
- SLC4A5 (solute carrier family 4 member 5)
- SLC4A7 (solute carrier family 4 member 7)
- SLC4A8 (solute carrier family 4 member 8)
- SLC4A9 (solute carrier family 4 member 9)
- SLC5A10 (solute carrier family 5 member 10)
- SLC5A11 (solute carrier family 5 member 11)
- SLC5A3 (solute carrier family 5 member 3)
- SLC5A9 (solute carrier family 5 member 9)
- SLC6A1 (solute carrier family 6 member 1)
- SLC6A11 (solute carrier family 6 member 11)
- SLC6A12 (solute carrier family 6 member 12)
- SLC6A13 (solute carrier family 6 member 13)
- SLC6A14 (solute carrier family 6 member 14)
- SLC6A15 (solute carrier family 6 member 15)
- SLC6A16 (solute carrier family 6 member 16)
- SLC6A17 (solute carrier family 6 member 17)
- SLC6A18 (solute carrier family 6 member 18)
- SLC6A19 (solute carrier family 6 member 19)
- SLC6A2 (solute carrier family 6 member 2)
- SLC6A20 (solute carrier family 6 member 20)
- SLC6A3 (solute carrier family 6 member 3)
- SLC6A4 (solute carrier family 6 member 4)
- SLC6A5 (solute carrier family 6 member 5)
- SLC6A6 (solute carrier family 6 member 6)
- SLC6A7 (solute carrier family 6 member 7)
- SLC6A8 (solute carrier family 6 member 8)
- SLC6A9 (solute carrier family 6 member 9)
- SLC8A1 (solute carrier family 8 member A1)
- SLC8A2 (solute carrier family 8 member A2)
- SLC8A3 (solute carrier family 8 member A3)
- SLC8B1 (solute carrier family 8 member B1)
- SLC9C1 (solute carrier family 9 member C1)
- SLC9C2 (solute carrier family 9 member C2 (putative))
- STK39 (serine/threonine kinase 39)
- TPC3 (two pore segment channel 3)
- TPCN1 (two pore segment channel 1)
- TPCN2 (two pore segment channel 2)
- TRPM5 (transient receptor potential cation channel subfamily M member 5)
- TRPV3 (transient receptor potential cation channel subfamily V member 3)
- UNC80 (unc-80 homolog, NALCN channel complex subunit)
- WNK1 (WNK lysine deficient protein kinase 1)
- WNK4 (WNK lysine deficient protein kinase 4)
